# 14760100-Table1

Organism: Homo sapiens
Source: Harmonizome dataset GeneSigDB Published Gene Signatures
Set type: PubMedID
Association: gene-PubMedID associations by PubMedID of publication reporting gene signature
Measurement: association by data aggregation

Genes (32):
AGAP4, ANKRD36B, AP3D1, ARHGAP45, DBT, DDIT4, DDX42, H4C3, HAUS2, KIF21B, MYCBP2, NBPF11, NBPF14, NCOR2, NFE2L1, NOTCH2NLA, PRR29, RGS1, RRAGC, SAFB, SEC24C, SLC35E1, SNRNP70, SRRM2, SRRT,
SRSF11, SRSF4, TES, TMEM214, TNPO2, WAC, YY1AP1

Study: PMID:14760100
Link: http://genesigdb.org/genesigdb/signaturedetail.jsp?signatureId=14760100-Table1
